# sn-glycerol 3-phosphatase activity

Organism: Macaca mulatta
Source: Gene Ontology annotations
Aspect: molecular function
Evidence codes: IBA biological aspect of ancestor; IEA electronic annotation

Catalysis of the reaction: H2O + sn-glycerol 3-phosphate = glycerol + phosphate.

Genes annotated directly (1):
- PGP (phosphoglycolate phosphatase): enables, IBA; IEA

Identifier: GO:0043136
Parent terms: is a phosphatase activity
